Set: Potassium channel, inwardly rectifying, Kir, cytoplasmic
Species: Homo sapiens
Database: Harmonizome dataset InterPro Predicted Protein Domain Annotations
Link: https://www.ebi.ac.uk/interpro/entry/IPR013518
Set type: protein domain
Association: protein-protein domain associations by sequence similarity to domain signatures
Measurement: association by computational motif search

Genes (15):
KCNJ1 KCNJ10 KCNJ11 KCNJ12 KCNJ13 KCNJ14 KCNJ15 KCNJ16 KCNJ2 KCNJ3 KCNJ4 KCNJ5 KCNJ6 KCNJ8 KCNJ9
